Disease: nuclear type mitochondrial complex I deficiency 28
Species: Drosophila melanogaster
Database: Alliance of Genome Resources disease annotations
Description: A nuclear type mitochondrial complex I deficiency that has material basis in homozygous or compound heterozygous mutation in the NDUFA13 gene on chromosome 19p13.11.
Identifier: DOID:0112095
Synonyms: MC1DN28
Parent terms: is a autosomal recessive disease; is a nuclear type mitochondrial complex I deficiency
Evidence codes: IEA electronic annotation

Associated genes (1):
- ND-B16.6 (NADH dehydrogenase (ubiquinone) B16.6 subunit): implicated via orthology, IEA based on NDUFA13 (Hsa)
